Organism: Xenopus tropicalis
Source: Gene Ontology annotations
Aspect: biological process
Evidence codes: ISS sequence or structural similarity

Genes annotated directly (1):
- fmr1 (fragile X messenger ribonucleoprotein 1): acts upstream of or within, ISS

GO term: negative regulation of long-term synaptic depression
Any process that stops, prevents or reduces the frequency, rate or extent of long term synaptic depression.
Identifier: GO:1900453
Synonyms: down regulation of long term synaptic depression; down-regulation of long term synaptic depression; downregulation of long term synaptic depression
Parent terms: is a negative regulation of biological process; is a positive regulation of synaptic transmission; is a regulation of long-term synaptic depression
Regulates: negatively regulates long-term synaptic depression
